GO Biological Process Annotations 2015
Organism: Homo sapiens
Source: Harmonizome

G6PD, IDH1 (nadph regeneration; A metabolic process that generates a pool of NADPH by the reduction of NADP+. (Gene Ontology, GO_0006740))
BMP7, OSR1, SMAD4 (metanephric mesenchyme morphogenesis; The process in which the anatomical structures of a metanephric mesenchymal tissue are generated and organized. Metanephric mesenchyme is the tissue made up of loosely connected mesenchymal cells in the metanephros. (Gene Ontology, GO_0072133))
PEX1, PEX13 (peroxisome localization; Any process in which a peroxisome is transported to, and/or maintained in, a specific location. A peroxisome is a small membrane-bounded organelle that uses dioxygen (O2) to oxidize organic molecules. (Gene Ontology, GO_0060151))
AARS1, AARS2 (alanyl-trna aminoacylation; The process of coupling alanine to alanyl-tRNA, catalyzed by alanyl-tRNA synthetase. In tRNA aminoacylation, the amino acid is first activated by linkage to AMP and then transferred to either the 2'- or the 3'-hydroxyl group of the 3'-adenosine residue of the tRNA. (Gene Ontology, GO_0006419))
M1AP, MLH1, TEX11 (male meiosis chromosome segregation; The cell cycle process in which genetic material, in the form of chromosomes, is organized and then physically separated and apportioned to two or more sets during the meiotic cell cycle in a male. (Gene Ontology, GO_0007060))
CHRNA1, CHRND, IGFBP5 (skeletal muscle tissue growth; The increase in size or mass of a skeletal muscle. This may be due to a change in the fiber number or size. (Gene Ontology, GO_0048630))
ASIC1, ASIC2, ASIC3, PKD1L3, PKD2L1 (sensory perception of sour taste; The series of events required to receive a sour taste stimulus, convert it to a molecular signal, and recognize and characterize the signal. This is a neurological process. (Gene Ontology, GO_0050915))
ANKRD17, C1QBP, DDX60, DHX58, USP17L2 (regulation of mda-5 signaling pathway; Any process that modulates the frequency, rate or extent of the series of molecular signals generated as a consequence of the cytoplasmic pattern recognition receptor (PRR) MDA-5 (also known as IFIH1) binding to viral RNA. (Gene Ontology, GO_0039533))
XDH (xanthine catabolic process; The chemical reactions and pathways resulting in the breakdown of xanthine, 2,6-dihydroxypurine, a purine formed in the metabolic breakdown of guanine but not present in nucleic acids. (Gene Ontology, GO_0009115))
ADGRA2, TTPA (regulation of establishment of blood-brain barrier; Any process that modulates the rate, frequency or extent of the establishment of the blood-brain barrier, a selectively permeable structural and functional barrier that exists between the capillaries and the brain. (Gene Ontology, GO_0090210))
FGF10 (bronchiole morphogenesis; The process in which a bronchiole is generated and organized. A bronchiole is the first airway branch that no longer contains cartilage; it is a branch of the bronchi. (Gene Ontology, GO_0060436))
MIF, PLA2G10, PLA2G6, PLA2R1, SYK (regulation of arachidonic acid secretion; Any process that modulates the rate, frequency, or extent of arachidonic acid secretion, the controlled release of arachidonic acid from a cell or a tissue. (Gene Ontology, GO_0090237))
DSCAM, DSCAML1 (dendrite self-avoidance; The process in which dendrites recognize and avoid contact with sister dendrites from the same cell. (Gene Ontology, GO_0070593))
AQP2, AVPR1A, CD9, SIPA1, TH (response to water deprivation; Any process that results in a change in state or activity of a cell or an organism (in terms of movement, secretion, enzyme production, gene expression, etc.) as a result of a water deprivation stimulus, prolonged deprivation of water. (Gene Ontology, GO_0009414))
EPX, PRG2, TNFSF4 (defense response to nematode; A response to protect an organism from a directly detected or perceived external threat from a nematode or nematodes, which results in restriction of damage to the organism attacked or prevention/recovery from the infection caused by the attack. (Gene Ontology, GO_0002215))
BCAT1, BCAT2 (branched-chain amino acid biosynthetic process; The chemical reactions and pathways resulting in the formation of amino acids containing a branched carbon skeleton, comprising isoleucine, leucine and valine. (Gene Ontology, GO_0009082))
ETV5, ING2, ZBTB16 (asymmetric stem cell division; Division of a stem cell during which it retains its identity and buds off a daughter cell with a new identity. (Gene Ontology, GO_0098722))
MVD, MVK, PMVK (isopentenyl diphosphate biosynthetic process, mevalonate pathway; The chemical reactions and pathways resulting in the formation of isopentenyl diphosphate, via the intermediate mevalonate. This pathway converts acetate, in the form of acetyl-CoA, to isopentenyl diphosphate (IPP), the fundamental unit in isoprenoid biosynthesis, through a series of mevalonate intermediates. (Gene Ontology, GO_0019287))
JMJD6 (peptidyl-lysine hydroxylation; The hydroxylation of peptidyl-lysine to form peptidyl-hydroxylysine. (Gene Ontology, GO_0017185))
MAPK1, TPR (mapk import into nucleus; The directed movement of a MAP kinase to the nucleus upon activation. (Gene Ontology, GO_0000189))
GAS6 (macrophage cytokine production; The appearance of a macrophage cytokine due to biosynthesis or secretion following a cellular stimulus, resulting in an increase in its intracellular or extracellular levels. (Gene Ontology, GO_0010934))
DDX6, PC (viral genome packaging; The encapsulation of the viral genome within the capsid. (Gene Ontology, GO_0019072))
NR1H2, NR1H3, WNK4 (regulation of pancreatic juice secretion; Any process that modulates the rate, frequency or extent of pancreatic juice secretion, the regulated release of pancreatic juice by the exocrine pancreas into the upper part of the intestine. (Gene Ontology, GO_0090186))
ABCB11, AQP8, AQP9, MIP, NHERF1, STARD10 (bile acid secretion; The regulated release of bile acid, composed of any of a group of steroid carboxylic acids occurring in bile, by a cell or a tissue. (Gene Ontology, GO_0032782))
DAND5, MEGF8, TBXT (determination of heart left/right asymmetry; Determination of the asymmetric location of the heart with respect to the left and right halves of the organism. (Gene Ontology, GO_0061371))
ASL, ASS1, CAD, CPS1, NAGS, OTC (arginine biosynthetic process; The chemical reactions and pathways resulting in the formation of arginine, 2-amino-5-(carbamimidamido)pentanoic acid. (Gene Ontology, GO_0006526))
DYNAP (cellular response to ergosterol; Any process that results in a change in state or activity of a cell (in terms of movement, secretion, enzyme production, gene expression, etc.) as a result of an ergosterol stimulus. (Gene Ontology, GO_1901625))
DLX3, FAM20C, LEF1 (odontoblast differentiation; The process in which a relatively unspecialized cell of neural crest origin acquires the specialized features of an odontoblast, a cell on the outer surface of the dental pulp whose biological function is the creation of dentin. (Gene Ontology, GO_0071895))
FOXD1 (metanephric capsule specification; The regionalization process in which the identity of the metanephric capsule is specified. Identity is considered to be the aggregate of characteristics by which a structure is recognized. (Gene Ontology, GO_0072267))
AMPD3, NT5E (amp catabolic process; The chemical reactions and pathways resulting in the breakdown of AMP, adenosine monophosphate. (Gene Ontology, GO_0006196))
